Compound: CGP 53820
Species: Homo sapiens
Database: Probes & Drugs

Targets (5):
- CTSD (cathepsin D): biochemical pActivity 5.12
- CTSE (cathepsin E): biochemical pActivity 5.7
- ERVW-4 (endogenous retrovirus group W member 4): biochemical pActivity 8.05
- PGA: biochemical pActivity 6.0
- PGC (progastricsin): biochemical pActivity 6.0
